# LAMA4

Organism: Homo sapiens
Source: miEAA, NPInter mature

microRNAs (15):
hsa-miR-1301-3p, hsa-miR-148a-3p, hsa-miR-148b-3p, hsa-miR-152-3p, hsa-miR-2115-3p, hsa-miR-30a-3p, hsa-miR-30d-3p, hsa-miR-30e-3p, hsa-miR-3133, hsa-miR-3149, hsa-miR-4326, hsa-miR-486-3p, hsa-miR-885-3p, hsa-miR-9-3p, hsa-miR-93-3p
